# Leber congenital amaurosis 13

Organism: Caenorhabditis elegans
Source: Alliance of Genome Resources disease annotations
Evidence codes: IEA electronic annotation

A Leber congenital amaurosis thatis characterized by mild or absent hyperopia, transient improvement of visual acuity, and eventual macular atrophy with severe disease progression and has material basis in mutation in the RDH12 gene on chromosome 14q23.3.

Associated genes (1):
- dhs-22 (DeHydrogenases, Short chain): implicated via orthology, IEA based on RDH12 (Hsa)

Identifier: DOID:0110330
Synonyms: LCA13; RDH12-RELATED CONDITION
Parent terms: is a autosomal dominant disease; is a autosomal recessive disease; is a Leber congenital amaurosis
